Orf virus ORF037 putative metalloprotease
Homo sapiens, Enrichr library Virus-Host PPI P-HIPSTer 2020

Set type: human proteins that interact, or are predicted to interact, with a virus or viral protein
Resource: http://phipster.org/

Genes (25):
- ATM (ATM serine/threonine kinase)
- BRCA1 (BRCA1 DNA repair associated)
- CAND1 (cullin associated and neddylation dissociated 1)
- CDK2 (cyclin dependent kinase 2)
- CSNK2A1 (casein kinase 2 alpha 1)
- ELAVL1 (ELAV like RNA binding protein 1)
- ESR1 (estrogen receptor 1)
- GRB2 (growth factor receptor bound protein 2)
- PEX3 (peroxisomal biogenesis factor 3)
- RB1 (RB transcriptional corepressor 1)
- RBL1 (RB transcriptional corepressor like 1)
- RBL2 (RB transcriptional corepressor like 2)
- SFN (stratifin)
- SRC (SRC proto-oncogene, non-receptor tyrosine kinase)
- STAT1 (signal transducer and activator of transcription 1)
- STAT3 (signal transducer and activator of transcription 3)
- TRIB3 (tribbles pseudokinase 3)
- UQCRC1 (ubiquinol-cytochrome c reductase core protein 1)
- VARS1 (valyl-tRNA synthetase 1)
- YWHAB (tyrosine 3-monooxygenase/tryptophan 5-monooxygenase activation protein beta)
- YWHAE (tyrosine 3-monooxygenase/tryptophan 5-monooxygenase activation protein epsilon)
- YWHAG (tyrosine 3-monooxygenase/tryptophan 5-monooxygenase activation protein gamma)
- YWHAH (tyrosine 3-monooxygenase/tryptophan 5-monooxygenase activation protein eta)
- YWHAQ (tyrosine 3-monooxygenase/tryptophan 5-monooxygenase activation protein theta)
- YWHAZ (tyrosine 3-monooxygenase/tryptophan 5-monooxygenase activation protein zeta)
